CDC-like kinase 4 (CLK4)
Therapeutic Target Database, literature-reported target

Gene: CLK4
Synonyms: Dual specificity protein kinase CLK4
Class: Kinase
EC number: EC 2.7.12.1
Function: Phosphorylates serine- and arginine-rich (SR) proteins of the spliceosomal complex and may be a constituent of a network of regulatory mechanisms that enable SR proteins to control RNA splicing. Phosphorylates SRSF1 and SRSF3. Required for the regulation of alternative splicing of MAPT/TAU. Regulates the alternative splicing of tissue factor (F3) pre-mRNA in endothelial cells. Dual specificity kinase acting on both serine/threonine and tyrosine-containing substrates.

Drugs by highest clinical status
Investigative: ML315 (inhibitor); PMID23642479C17 (inhibitor)
